Organism: Xenopus laevis
Source: Gene Ontology annotations
Aspect: molecular function
Evidence codes: ISS sequence or structural similarity

Genes annotated directly (1):
- exo1.S: enables, ISS

GO term: single-stranded DNA 5'-3' DNA exonuclease activity
Catalysis of the sequential cleavage of nucleotides (such as mononucleotides or dinucleotides) from a free 5' terminus of a single-stranded DNA molecule.
Identifier: GO:0045145
Parent terms: is a single-stranded DNA exodeoxyribonuclease activity; is a 5'-3' DNA exonuclease activity
